# ubiquitin-protein transferase regulator activity

Organism: Macaca mulatta
Source: Gene Ontology annotations
Aspect: molecular function
Evidence codes: IEA electronic annotation

Binds to and modulates the activity of a ubiquitin-protein transferase, an enzyme that catalyzes the covalent attachment of ubiquitin to lysine in a substrate protein.

Genes annotated directly (2):
- TRIB2 (tribbles pseudokinase 2): enables, IEA
- TRIB3 (tribbles pseudokinase 3): enables, IEA

Further genes annotated to more specific terms (22):
- CDC20 (cell division cycle 20)
- HTRA2 (HtrA serine peptidase 2)
- FBXW7 (F-box and WD repeat domain containing 7)
- CDC20B (cell division cycle 20B)
- UBE2N (ubiquitin conjugating enzyme E2 N)
- RPL5 (ribosomal protein L5)
- RPS15 (ribosomal protein S15)
- COMMD3 (COMM domain containing 3)
- PEX12 (peroxisomal biogenesis factor 12)
- BTRC (beta-transducin repeat containing E3 ubiquitin protein ligase)
- CD83 (CD83 molecule)
- RING1 (ring finger protein 1)
- PARK7 (Parkinsonism associated deglycase)
- CBX8 (chromobox 8)
- LIMK1 (LIM domain kinase 1)
- PIN1 (peptidylprolyl cis/trans isomerase, NIMA-interacting 1)
- RPS20 (ribosomal protein S20)
- GLMN (glomulin, FKBP associated protein)
- FZR1 (fizzy and cell division cycle 20 related 1)
- FBXO5 (F-box protein 5)
- ENTREP1 (endosomal transmembrane epsin interactor 1)
- RBCK1 (RANBP2-type and C3HC4-type zinc finger containing 1)

Identifier: GO:0055106
Parent terms: is a enzyme regulator activity
Child terms with annotated genes: ubiquitin-protein transferase inhibitor activity (9); ubiquitin-protein transferase activator activity (14)
